Organism: Bos taurus
Source: Gene Ontology annotations
Aspect: cellular component
Evidence codes: IBA biological aspect of ancestor; IEA electronic annotation

Genes annotated directly: part of, IBA (16):
KIF12 KIF2A KIF5A KIF2B KIF1C KIF7 KIF13A NDEL1 KIF18B KIF20B KIF15 KIF22 KIF20A KIF16B KIF6 F1N4G9

Genes annotated directly: part of, IEA (6):
- KLC4
- KIFC3
- KLC3
- KLC2
- KIFAP3
- KLC1

Further genes annotated to more specific terms (3):
- KIF3A
- BORCS5 (BLOC-1 related complex subunit 5)
- KIF3B

GO term: kinesin complex
Any complex that includes a dimer of molecules from the kinesin superfamily, a group of related proteins that contain an extended region of predicted alpha-helical coiled coil in the main chain that likely produces dimerization. The native complexes of several kinesin family members have also been shown to contain additional peptides, often designated light chains as all of the noncatalytic subunits that are currently known are smaller than the chain that contains the motor unit. Kinesin complexes generally possess a force-generating enzymatic activity, or motor, which converts the free energy of the gamma phosphate bond of ATP into mechanical work.
Identifier: GO:0005871
Parent terms: is a microtubule associated complex
Child terms with annotated genes: plus-end kinesin complex (1); kinesin II complex (3)
